Phenotype: antennal lobe glomerulus VM6
Species: Drosophila melanogaster
Database: FlyBase phenotype annotations (phenotypic class, or the anatomical structure affected)
Description: Adult antennal lobe glomerulus found dorsal to glomerulus V and ventral to VC5 (Task et al., 2022). It can be subdivided into three (lateral, medial and ventral) compartments based on the axonal terminals of sensory neurons, but no divisions can be made based on projection neuron dendrite distribution (Task et al., 2022; Schlegel et al., 2021). It receives input from ammonia-responsive neurons (Vulpe et al., 2021).
Identifier: FBbt:00110029
Synonyms: antennal glomerulus VM6
Parent terms: is a adult olfactory antennal lobe glomerulus

Genes whose perturbation gives this phenotype (1):
- Ir76b (Ionotropic receptor 76b): Ir76b<1> (adult stage) PMID:27145030
